Organism: Homo sapiens
Source: ChEA3 tissue library, retina
Content: genes co-expressed with the factor in samples of this tissue

Co-expressed genes (300):
HOXB3, FOXF1, HOXA5, CD248, TNFRSF11B, CHRM2, HBD, COL6A3, SNAI2, GALNT5, HOXA7, PTGS1, ANPEP, MRGPRF, CAVIN3, PRRX2, FOXL1, PDE5A, EMILIN1, ANGPT1, HOXB2, TEX29, LPAR1, RP11-404P21.9, HOXA4,
ANO4, COL6A2, GPR20, CPED1, RP11-100G15.10, RP13-461N9.2, PAMR1, ACTG2, TRPA1, SOCS1, HGF, HOXB4, HOXB6, SHISA3, TRHDE, PCOLCE, HOXA2, TBX3, FZD7, PTGER2, KDELR3, LTBP1, WNT5A, TNC, TRPV2,
ADAMTS2, COL1A2, BDKRB2, ALDH1L2, PDGFRA, DPP4, ABCC4, CCDC68, MMP1, CCN4, CLEC11A, KISS1, RIPOR3, HHEX, ICAM5, RAC2, ZNF469, ITGA2, TWSG1, TMEM119, CTD-2228K2.1, PITX1, HAS2, DSEL, HOXA3,
CDC42EP5, S1PR2, COL12A1, COL6A1, BDKRB1, CASS4, SEPTIN11, CTHRC1, RASL11A, RFX8, HIC1, COL4A6, MRPS21P9, IL7R, CAVIN2, SVEP1, RP11-21G15.1, SHROOM2P1, COL5A2, MT1L, NTF3, SH3RF3, RP11-501C14.7, RECK, LY96,
SLFN11, CREB3L1, COL1A1, APOBEC3C, TEK, HOXA6, RPL17P40, CTD-2210A23.1, ACVRL1, HMGN1P34, RP1-140K8.3, AC004911.2, PCDH18, IL1R1, RP11-807C20.2, RP11-861L17.2, TBC1D3P6, GRK5, WNT2, TNFRSF19, CD109, CLMP, TRIM55, SRPX2, TBXAS1,
ARID5B, TBX5, RP11-15E18.5, LYPD1, TPBG, HOXB7, FOXF2, TCF21, TWIST2, CASP1, ALPK2, ADAM33, RAB7B, CDY4P, RPL36P2, CH17-8C20.5, GBP3, ARSJ, TRBV11-3, RP11-56L13.4, RP11-686D22.7, PRDX6, RP11-354B3.1, COL7A1, POM121L9P,
RP11-686D22.3, RP11-322D14.1, RP11-98E6.1, CD44, LACC1, HRH1, AHRR, HSPE1P21, EDNRA, RP11-626I20.1, WNT16, ENG, GNB4, GREM1, PPARG, USP44, SKAP2, ZCCHC13, PLAT, GDF5, SLC7A11, GLT8D2, RP11-503I22.2, RP11-449L13.2, NECTIN3,
SNRPGP5, ECM1, EVA1B, HOXC6, CD99, TAF7L, SAMD9, ARID3A, AC002366.3, CTD-2547E10.5, SIX4, SRPX, FST, RCN1, RP3-405J10.2, BAG2, LRRC17, EIF2AK4, SPMAP2L, SEC23A, ANKRD36BP1, RP4-682E18.1, RAB3B, GABRB1, KITLG,
RTL1, RAB13, FUNDC2P4, AC093162.3, HOXB8, CXCL10, MASP1, EYA4, ZNF839P1, POSTN, FGL2, DUXA, ADAM10, BLID, AC096921.2, TSHZ3, GRPR, TMEM263, SEC24D, ADGRE5, WARS1, ZCCHC24, AC012362.3, KRTAP1-5, FILIP1L,
AC084290.2, BDNF, COPA, COL4A5, TAF13, RP11-529J17.1, OR4G2P, AK5, AC013474.4, COL15A1, TIMM8AP1, TNFSF4, RP11-745H7.1, RND3, CDK2AP1, AGKP1, ADAMTS1, RP11-136F16.2, RP11-629O1.3, TMSB10, DDI1, PRKCI, RP11-307I2.1, TEAD3, AP001258.5,
SSTR1, ISG15, SGCZ, ANXA2R, FKBP14, ARCN1, HOXC4, CASP4, AC002056.3, CAVIN1, CDH13, DCN, RP3-522J7.5, STOM, FAM114A1, TAMALIN, ST3GAL1, ELL2, SNX18, SLC1A5, FTL, CTC-421K24.1, CTD-2542C24.9, HMGN1P2, KAZALD1,
CKAP4, TLR6, CCDC71L, RP11-424M22.1, TPM4, RP11-762B21.5, VN1R96P, IKBIP, PHLDA2, HOXC5, FAM180A, SMURF2, RP11-501M7.1, IGFBP4, CLDN11, LPAR3, APCDD1L, RP11-178C3.8, S100A11, SEC31A, AC010642.2, SMPDL3A, FSCN1, LGALS1, EFNB1

Transcription factor: HOXB5 (homeobox B5)
